Organism: Homo sapiens
Source: DSigDB
Evidence: Therapeutic Target Database

Inhibitor (4):
- ADRA1A (adrenoceptor alpha 1A)
- ADRA1D (adrenoceptor alpha 1D)
- ADRA2A (adrenoceptor alpha 2A)
- ADRA2B (adrenoceptor alpha 2B)

Compound: CHEMBL278934
